# Known or suspected fetal abnormality affecting management of mother

Organism: Homo sapiens
Source: Enrichr library PheWeb 2019
Set type: genes mapped to variants associated with a trait
Resource: http://pheweb.sph.umich.edu/

Genes (26):
AC026310.1 BCAT1 CENPC CFHR1 CPLX1 DHTKD1 DPP6 ECHDC3 GOLGA8J GRHL1 GRIN2B HMMR HS3ST3A1 KCTD2 LRFN5 NOVA1 PIEZO2 PTEN SDK2 SLC14A2 STAT4 SYT8 TLE1 TMEM132D UPF2
XDH
